HeadandNeck_O?Donnell05_26genes
Homo sapiens, GeneSigDB

Supplementary Figure 1a Complete list of genes in signature set for lymph node metastasis in head and neck squamous cell carcinoma Genes Downregulated in N+ Primary Tumors

Tissue: Head and Neck Cancer
Study organism: Human
Platform: affy_U133A
Source paper: PMID 15558013, FigureS1a1

Genes (24):
- CCKAR (cholecystokinin A receptor)
- IFT74 (intraflagellar transport 74)
- ISG20 (interferon stimulated exonuclease gene 20)
- NTRK2 (neurotrophic receptor tyrosine kinase 2)
- MAPK13 (mitogen-activated protein kinase 13)
- MYCN (MYCN proto-oncogene, bHLH transcription factor)
- Z83844.2
- DUT (deoxyuridine triphosphatase)
- GRK6 (G protein-coupled receptor kinase 6)
- ENSA (endosulfine alpha)
- AP1S1 (adaptor related protein complex 1 subunit sigma 1)
- RPL35A (ribosomal protein L35a)
- DLG3 (discs large MAGUK scaffold protein 3)
- TTC9 (tetratricopeptide repeat domain 9)
- SMAD6 (SMAD family member 6)
- CHAF1B (chromatin assembly factor 1 subunit B)
- XXBAC-BPG246D15.9
- BDH1 (3-hydroxybutyrate dehydrogenase 1)
- ETV2 (ETS variant transcription factor 2)
- VSNL1 (visinin like 1)
- RIBC2 (RIB43A domain with coiled-coils 2)
- TGM3 (transglutaminase 3)
- KRT13 (keratin 13)
- HLF (HLF transcription factor, PAR bZIP family member)
